Broad lateral eyebrow
Homo sapiens, Human Phenotype Ontology gene annotations

Regional increase in the width (height) of the lateral eyebrow.

Identifier: HP:0007933
Synonyms: Lateral eyebrow flare; Wide lateral eyebrow
Parent terms: is a Broad eyebrow

Genes with this phenotype in their diseases (3):
- CASP2 (caspase 2): intellectual developmental disorder, autosomal recessive 80, with variant lissencephaly (OMIM:620653, 1/3)
- SON (SON DNA and RNA binding protein): ZTTK syndrome (ORPHA:500150, occasional)
- KMT2A (lysine methyltransferase 2A): Wiedemann-Steiner syndrome (OMIM:605130, 4/11)
